Organism: Sus scrofa
Source: Gene Ontology annotations
Aspect: cellular component
Evidence codes: IBA biological aspect of ancestor; IEA electronic annotation

Genes annotated directly (3):
- PAXX (PAXX non-homologous end joining factor): colocalizes with, IEA
- XRCC5 (X-ray repair cross complementing 5): part of, IEA; IBA
- XRCC6 (X-ray repair cross complementing 6): part of, IEA; IBA

GO term: Ku70:Ku80 complex
Heterodimeric protein complex composed of a 70 kDa and a 80 kDa subunit, binds DNA through a channel formed by the heterodimer. Functions in DNA double stranded break repair, chromosome maintenance, transcription regulation, V(D)J recombination, and activation of DNA-PK.
Identifier: GO:0043564
Synonyms: Ku70:Ku80 heterodimer
Parent terms: is a nuclear protein-containing complex
